Organism: Rattus norvegicus
Source: Rat Genome Database disease ontology annotations
Evidence codes: ISO sequence orthology

Genes annotated directly (2):
- Hnmt (histamine N-methyltransferase): ISO from CTD PMID:33310825
- Rai1 (retinoic acid induced 1): ISO from CTD PMID:19752160

Further genes annotated to more specific terms (295):
Tubb2a, Tacr1, Ctla4, Ids, Nampt, Pura, Ctsk, Tra2b, Arid1a, Kcnq3, Il1b, Nr3c1, Kmt2c, Bdnf, Eln, Puf60, Adora2a, Il6r, Cpt1b, Nsd1, Map2k4, Il33, Camk2b, Aanat, Ddc,
Gabrr3, Muc1, Kif7, Npc1, Ngf, Slc6a4, Ehmt1, Cyba, Phip, Stx1b, Armc9, Col4a1, Trrap, Gsr, Kmt2a, Nalcn, Gli2, Trh, Ctsa, Scn2a, Chd2, Spop, Dscam, Cp, Il18,
Adrb1, Tbx1, Selenon, Itpr1, Socs2, Npy, Ppargc1a, Deaf1, Rtn4ip1, Penk, Tnfrsf1a, Gls, Tph2, Edn3, Il1rl1, Adar, Slc30a9, RT1-Db1, Unc80, Tbp, Arhgef9, Csnk1d, Gata4, Gnptab, Hgsnat,
Arvcf, mt-Nd5, Zfx, Cplane1, Per2, Ins2, Arid1b, Cysltr1, Scn5a, Poc1a, Crebbp, Ankrd11, Camk2d, Arv1, Kif5b, Eef2, Camta1, Btbd9, Drd3, Adipoq, Sptlc1, Pdgfb, Wdr20, Qars1, Hnf1a,
Grin2b, Cst3, Gabrb3, Wdr26, Hbb-b1, Jph3, F11, Mir223, Chd8, Ypel3, App, Lep, Nrp2, Tnf, Htr2c, Mir146a, Phox2b, Hecw2, Pik3ca, Trappc4, Ccl2, Satb2, Nav3, Stat1, Ptprd,
Ghrl, Il6, Ldlr, Nefl, Sdhd, Zbtb18, Ghrh, Bace1, Chd4, Ccl5, Ptgs2, Hcrtr2, Bicd2, Sftpb, Actb, Prr12, RT1-Ba, Abcb1b, Scn10a, Cysltr2, Eif3g, Rps6ka3, Lepr, Ago2, Ino80,
Nexmif, Nrg1, Plxnd1, Cacna1a, Csnk2a1, Prnp, Edn1, Cxcl6, Nfil3, Il10, Fgfr3, Slc12a2, Tardbp, Tlx3, Qrich1, Slc35a2, Bche, Abcb1a, Myorg, Ddx3x, Afg2b, Lbx1, Tbcd, Mog, Cnp,
Tf, Serpine1, Dennd5b, Nrgn, Slc17a5, Rusc2, Tmem208, RT1-Hb-ps1, Gc, Tac1, Smc1a, Aff3, Gjb4, Ctsh, Polr3a, Kdm5b, Adora1, Eif5a, Ntrk1, Wdr44, Ttn, Col2a1, Chkb, Ctcf, Pla2g7,
Atn1, Dyrk1a, Srcap, Vars2, Psat1, Megf10, Ret, Htr2a, Pomc, Baz2b, Mapt, Dnmt1, Crp, Tubb4a, Chrna3, Las1l, Alms1, Gtf2i, Surf1, Ctss, Nubpl, Hcrt, Alx4, Agtpbp1, Ltc4s,
Nos3, Eif2s3, Kcna1, Flvcr1, Apoe, Rorc, Brsk2, Cpt2, Aspm, Ptx3, Wnk3, Zfp292, Meis1, Cd40lg, Gnas, Gch1, Brwd3, Ugp2, Rhobtb2, Dlat, Slc25a42, Per3, Cttn, Magel2, Gdnf,
Ank3, S100b, Vps13d, Rela, Slc11a2, Ghsr, Ptch1, Notch2, Naa10, Timeless, Atxn3, Mettl23, Cyp27a1, Crh, Nos2, Bhlhe40, Hp, Slc9a3, Shank3, Ptgs1, Bmp7, Vdr, Mtor, Lmx1b, Map4,
Tgfb2, Mecp2, Myo1h, Ednra, Col6a1, Cry1, Drd1, Cox20, Asxl2, Ace, RT1-Bb, Mmp9, Lins1, Chd7, Tsc2, Hmox1, Icam1, Ngb, Slc2a10, Nf1

Disease: Dyssomnias
A broad category of sleep disorders characterized by either hypersomnolence or insomnia. The three major subcategories include intrinsic (i.e., arising from within the body) (SLEEP DISORDERS, INTRINSIC), extrinsic (secondary to environmental conditions or various pathologic conditions), and disturbances of circadian rhythm. (From Thorpy, Sleep Disorders Medicine, 1994, p187)
Identifier: DOID:9002111
Synonyms: Adjustment Sleep Disorder; Adjustment Sleep Disorders; Dyssomnia; Environmental Sleep Disorder; Environmental Sleep Disorders; Extrinsic Sleep Disorder
Parent terms: is a sleep disorder
Child terms with annotated genes: advanced sleep phase syndrome (9); Intrinsic Sleep Disorders (268); Sleep Deprivation (21)
